HP_LICHENIFICATION
Homo sapiens, MSigDB 2026.2.Hs, Human Phenotype Ontology

Lichenification. Thickening and hardening of the epidermis seen with exaggeration of normal skin lines. [https://orcid.org/0000-0002-0736-9199]

Exact source: HP:0100725

Members (13):
CARD14, CD28, OSMR, LBR, CTLA4, NTRK1, KRT10, FLT4, HLA-DRA, CSTA, SPINK5, TNFRSF1B, COL7A1
